Organism: Homo sapiens
Source: ChEA3, Enrichr query co-occurrence library
Content: the 300 genes that most often appear with the factor in gene lists submitted for enrichment analysis

Co-occurring genes (298):
CXCL10, CYBB, CCR1, PLEK, MSR1, C3AR1, PTPRC, CTSS, CLEC7A, FCER1G, ITGB2, FYB1, CD86, IGSF6, SAMSN1, RGS18, LAPTM5, MPEG1, LY86, TYROBP, TOX4, CSF1R, DLEC1, IRF8, ALOX5AP,
CD84, AOAH, CXXC1, CD53, CD14, C1QB, IFIT3, MS4A4A, HCK, FGL2, LCP2, CSF2RB, RGS1, NCF2, AIF1, TLR2, FCGR2B, ITGAM, RSAD2, SAMD9L, CTSC, C1QA, S100A8, TINAGL1, SEPSECS,
MYO1F, TLR4, CCL2, AURKB, SRGN, PIK3AP1, HOOK3, HMOX1, C1QC, CD36, GPR65, IL7R, SPI1, LAIR1, IL1B, CD68, C3, CD74, MAFB, TLR1, TLR7, PLA2G7, GBP2, ITGAX, NCKAP1L,
CCR5, SLC15A3, NCF4, ATF3, CD163, IFI44, CD38, OAS2, KYNU, CD48, IL1RN, HAVCR2, OLR1, SLC7A7, SELL, NPL, CYTH4, ANXA1, LILRB4, EPSTI1, ITGAL, F13A1, HCLS1, DAB2, S100A9,
CASP1, TBXAS1, STAT1, GPNMB, TGFBI, IL10RA, CD180, CXCR4, RTP4, FGR, CYTIP, LGALS13, CLEC5A, CCR2, FOS, MRC1, ABCA1, BTK, FCGR3A, TNFRSF1B, SOCS3, EGR1, MNDA, LCN2, ICAM1,
C5AR1, RNASE6, IRF7, TLR8, DOCK2, NCF1, SIGLEC1, TNFSF13B, CSF3R, SLC7A11, FPR1, DRAM1, CCL5, IKZF1, CD300A, CD69, IFIT2, TNFAIP3, VCAN, KLHL7, TNFSF10, PTAFR, PTGS2, THBS1, ADGRE1,
BHLHE40, GPR183, ATP8B4, GBP4, TREM2, PILRA, PRDM1, MS4A6A, ZEB2, LYN, ARHGDIB, SERPINE1, SELPLG, CD44, XAF1, BLNK, CLEC4E, TGM2, CD83, SLAMF7, VCAM1, IFIT1, PLAUR, LGMN, CCL4,
CMPK2, LHFPL2, EMP1, PARP14, ITGA4, CD93, APBB1IP, CALHM6, DOCK10, OAS3, MMP9, EVI2B, IFIH1, ARHGAP15, SGK1, HECA, IFI30, SLAMF8, LPXN, GBP5, LGALS3BP, SERPINB8, BST1, TNFAIP2, HOOK2,
SLC11A1, CAPG, LGALS3, MAF, PTP4A3, OASL, RAC2, MYOF, IRF1, MEF2C, IGF1, HPSE, ST8SIA4, NCOA3, CD274, SNX10, IFITM3, LILRB1, CASP4, PLXNC1, CD300LF, GLIPR1, THEMIS2, P2RY13, PDE4B,
SASH3, NLRP3, PLPPR3, SYK, CLEC4D, MX1, EGR2, FN1, ADAP2, IL18, EVI2A, DUSP6, FLI1, WDFY4, CDKN1A, MMP12, RIN2, SIRPA, COTL1, LY96, PTPN22, CD33, ZBP1, DDX60, IFI44L,
PARVG, PTGS1, CPA4, BIRC3, PSMB9, IL2RG, PIK3CG, VAV1, CORO1A, PIK3R5, INHBA, CD200R1, P2RY6, GBP3, LPL, IER3, CCRL2, CD37, CEBPD, FGD2, MKI67, BASP1, FERMT3, NFAM1, RBM47,
SAMHD1, GPR84, CXCL16, KLF4, LST1, IL6, PPARG, GIMAP4, ARHGAP25, CLEC12A, SLC40A1, CSF2RA, FCGR2A, LRRC25, PLSCR1, PLAU, IFITM1, CST7, INPP5D, JUN, IRAK3, KMO, AIM2

Transcription factor: TFEC (transcription factor EC)
